PMC11195173-NIHPP2024.06.14.598925v1-supplement-1.pdf-46-ZNF101_1_ZNF101
Homo sapiens, Harmonizome dataset Rummagene Transcription Factor Associations 2026

Study: PMC11195173
Set type: transcription factor
Association: gene-transcription factor associations from automated text-mining of biomedical literature
Measurement: association by text-mining

Genes (11):
ARNT2 EGR3 EP300 GLIS1 GLIS3 GTF2IRD1 PAX5 SIN3A TAF1 THRA VDR
